# ESR1 (estrogen receptor 1)

Organism: Homo sapiens
Source: ChEA3, GTEx co-expression library
Content: the 300 genes whose expression follows the factor's most closely across GTEx samples

Co-expressed genes (300):
HOXD10, PGR, OSR2, HOXD9, HOXD11, RSPO1, AR, PRLR, FRMD6-AS2, HOXA11, ADAMTS19, EMX2, NXNL2, HOXD3, PBX1, SOCS2-AS1, TMEM200B, STRA6, ZNF516, PTK7, ISLR, MASP1, SULF2, ALDH1A2, HOXD4,
TCF23, ADAM33, SMO, SOCS2, IL17RD, EDNRA, RAP2C, SPEF2, HOXA10, RERG, KCNG1, LINC00908, CAPN6, DIO3OS, TBL1X, WT1, SYTL4, ADAMTS19-AS1, DENND2B, LRP6, BNC2, KLHL13, LINC02310, HOXA13, SFRP4,
ADAMTSL5, PI15, SERTM2, WT1-AS, TRPS1, ADGRA2, SFRP1, SLC37A3, SNCAIP, SPICE1, FRMD7, RIPOR3, LINGO2, COL5A1, MDK, DCHS1, LCMT1-AS2, LINC00993, MEIS1, LINC02171, WDR27, VPS13B, GSTM2, NLRP13, ZFP36L1,
SERTM1, EMX2OS, GATA2, ANKRD30A, RAI2, EPHB4, NFATC4, IGFBP5, ENPP1, TIA1, DVL2, LEFTY2, PAWR, NPHP3, COL6A1, KCNQ1OT1, PIAS3, ZNF280D, TMEM26, PTGER3, FZD10-AS1, SRRM1, XIST, CST9, MAGED2,
MATN2, GUCY1A2, ISOC1, ZFTA, HAUS5, CPXM1, GPR161, STK26, DDAH2, TAB3, ZNF496, HOXD13, GLI3, CHD6, UNK, CPA6, POGLUT3, ISL1, MEIS3, LTBP4, TRPC4, FOXL2NB, SPON2, MEX3A, MITF,
ANAPC4, METTL3, LNCPRESS1, FBXO17, ZNF559, SUN1, NPR2, PAMR1, CPSF6, CALHM2, TMEM200A, TSHZ3, SINHCAF, ZFX, TTLL3, SOX13, PCDHB7, HOXD12, PHF2, CD81, RBMX, COL16A1, CDAN1, EVX1, NUMA1,
MRGPRF-AS1, PDS5B, LINC02102, EEF1A1, COL27A1, SOX4, SUPT20HL1, ZRANB2, ZNF841, GAS1, SENP7, NLRP8, MFAP2, PLAC9P1, INTS11, EBF4, P3H3, CDH24, MBOAT1, MED12, PHIP, CEP135, GASK1A, ZNF512, SUPT20HL2,
PLEKHH2, TTC28, CREBZF, RAB6C, NBL1, CCDC14, COL6A2, SP3, MMP11, COG5, CKMT2-AS1, MSX1, SRSF1, BCL9, HOXD8, AMT, GDF7, KLF3-AS1, HCG22, OLFML3, INTS3, IGFBP3, OFD1, FKBP7, ARNT,
ZNF662, USP31, EOLA2-DT, SSC5D, STK3, ZNF678, RBM5, SPART-AS1, PRLHR, ZNF214, PHF3, ZBED5, ZNF618, MATN1, ZNF704, TUB, MIR503HG, TULP3, HCAR1, SMAD5, PI4KB, GATAD1, SIN3B, OLFML1, LINC01391,
LINC01656, BCLAF1, FREM1, CNTLN, RAD51B, MICA, TCEAL4, ZNF514, VGLL4, CNTROB, THSD4, GDE1, JPX, PRPF3, TMEM101, FBLN1, REM1, ALOX12, SMARCE1, HGSNAT, FAM138B, ADAMTS9-AS2, RPS4X, HEMK2, SLC24A3,
GFOD3P, KLHDC7A, SLC7A3, KANSL3, ESRG, CHST14, RUSF1, LRRN4CL, RAB6C-AS1, CXCL12, URAHP, KCNMA1-AS1, ZNF83, FOXL2, LINC01139, THBS3, MYO15B, RAX2, TTC6, ZNF333, HIC1, TTC14, REV1, SCGB2A1, CDKL1,
EFS, TCTN2, PCOLCE-AS1, EPC1, CUL7, FGF10, CTBP2, ZNF558, CACHD1, HOXA6, SPIN1, ZNF500, MXRA8, PRDM5, RPRM, SETBP1, TIPE3, BHLHE40, SETMAR, SRRM2, RYK, TCEAL1, PRRX1, ACIN1, MUS81
